iModulon: ydfW iModulon
Species: Escherichia coli K-12 MG1655
Database: iModulonDB, dataset precise1k
Function: Unknown
Category: Uncharacterized
Method: independent component analysis of an RNA expression compendium
Expression variance explained: 0.03%

Member genes:
- fixX (b0044): putative ferredoxin FixX
- ydfW (b1567): Qin prophage; uncharacterized protein YdfW [Replication, recombination and repair]
- icdC (b4519): protein IcdC [Energy production and conversion]
